# Rupture

Organism: Homo sapiens
Source: Harmonizome dataset HuGE Navigator Gene-Phenotype Associations
Set type: phenotype
Association: gene-phenotype associations by automated GWAS curation
Measurement: genetic association by text-mining

Genes (12):
- KDR (kinase insert domain receptor)
- VEGFA (vascular endothelial growth factor A)
- TNF (tumor necrosis factor)
- IFNG (interferon gamma)
- COL12A1 (collagen type XII alpha 1 chain)
- GDF5 (growth differentiation factor 5)
- COL5A1 (collagen type V alpha 1 chain)
- IL6 (interleukin 6)
- TNC (tenascin C)
- COL1A1 (collagen type I alpha 1 chain)
- COL14A1 (collagen type XIV alpha 1 chain)
- HSPA4 (heat shock protein family A (Hsp70) member 4)
